# rocuronium

Organism: Homo sapiens
Source: DrugCentral

Targets (4):
- CHRNA1 (cholinergic receptor nicotinic alpha 1 subunit): antagonist; mechanism of action; pIC50 7.77; ion channel
- CHRNB1 (cholinergic receptor nicotinic beta 1 subunit): antagonist; mechanism of action; pIC50 7.77; ion channel
- CHRND (cholinergic receptor nicotinic delta subunit): antagonist; mechanism of action; pIC50 7.77; ion channel
- CHRNG (cholinergic receptor nicotinic gamma subunit): pIC50 7.09; ion channel
